Organism: Homo sapiens
Source: miEAA, NPInter mature

microRNAs (57):
- hsa-miR-526b-3p
- hsa-miR-548x-3p
- hsa-miR-181a-3p
- hsa-miR-382-5p
- hsa-miR-299-3p
- hsa-miR-30b-3p
- hsa-miR-570-3p
- hsa-miR-181b-5p
- hsa-miR-579-3p
- hsa-miR-30e-3p
- hsa-miR-182-3p
- hsa-miR-200a-5p
- hsa-miR-106b-3p
- hsa-miR-93-3p
- hsa-miR-543
- hsa-miR-3157-5p
- hsa-miR-1324
- hsa-miR-1197
- hsa-miR-888-3p
- hsa-miR-664a-3p
- hsa-miR-19a-3p
- hsa-miR-3161
- hsa-miR-876-5p
- hsa-miR-3681-3p
- hsa-miR-769-3p
- hsa-miR-376c-3p
- hsa-miR-548d-3p
- hsa-miR-137-3p
- hsa-miR-106a-3p
- hsa-miR-519d-3p
- hsa-miR-450b-3p
- hsa-miR-30d-3p
- hsa-miR-216a-3p
- hsa-miR-20b-3p
- hsa-miR-670-5p
- hsa-miR-638
- hsa-miR-590-3p
- hsa-miR-19b-1-5p
- hsa-miR-1290
- hsa-miR-4262
- hsa-miR-568
- hsa-miR-300
- hsa-miR-3137
- hsa-miR-129-2-3p
- hsa-miR-374a-3p
- hsa-miR-187-3p
- hsa-miR-605-5p
- hsa-miR-181d-5p
- hsa-miR-381-3p
- hsa-miR-3149
- hsa-miR-181c-3p
- hsa-miR-374b-3p
- hsa-miR-141-3p
- hsa-miR-3115
- hsa-miR-374c-5p
- hsa-miR-505-3p
- hsa-miR-551b-3p

microRNA set: ATG5
